GTP cyclohydrolase I deficiency ORPHA:2102
Homo sapiens, Enrichr library Orphanet Augmented 2021

Set type: genes associated with a disease
Resource: http://www.orphadata.org/

Genes (101):
ABHD3 ABRACL ADAM8 ARF6 ARPC3 B3GNT2 BATF BAZ1A BCL2A1 BIRC3 CASP8 CCL4 CCR7 CD48 CD52 CD58 CDC42SE1 CDC42SE2 CMTM6 DEF6 DENND1C DENND2D ELF1 ERN1 FCMR
GBP5 GCH1 GFI1 GK GMIP GTF2B HSH2D ICAM3 IFI30 IFIH1 IGFLR1 IL15RA IL18RAP IL23A IL2RG IRAK4 IRF1 ISG20 KIAA0040 LCK LCP1 MAP3K8 MCL1 MCUB MOB1A
MPZL3 MTHFS MYD88 NAMPT NAT1 NFKB1 NFKB2 NFKBIA NFKBIE NMI NOD2 OASL OSTF1 P2RY10 PARP12 PI4K2B PIK3AP1 PIM2 PLEKHF2 PNP PSD4 PSMB10 PSME1 PSME2 PTBP3
PTGES3P1 PTPN6 RAB27A RASSF5 RELB RMC1 RPS6KA1 SELL SKAP1 SLAMF1 STK26 STX11 STXBP2 TBX21 TDP2 TIFA TNF TNFAIP3 TNFAIP8 TRIM14 TRIM21 VAMP8 VNN2 ZC3H12A ZC3HAV1
ZNF267
